Disease: Adrenocortical carcinoma
Species: Homo sapiens
Database: Orphanet rare diseases and associated genes
Description: A rare malignant adrenal disease characterized by a tumor that arises from the adrenal cortex. The clinical presentation depends on the hormones secreted; in children virilization is a predominant feature; other manifestations can include symptoms of Cushing syndrome or symptoms related to tumor volume or metastases.
Identifier: ORPHA:1501
Parent terms: is a Rare disease with adrenal Cushing syndrome as a major feature; is a Adrenal/paraganglial tumor; is a Pediatric adrenal/paraganglial cancer

Associated genes (6):
- TERT (telomerase reverse transcriptase): disease-causing somatic mutation(s), PMID:25490274
- CDKN2A (cyclin dependent kinase inhibitor 2A): disease-causing somatic mutation(s), PMID:25490274
- TP53 (tumor protein p53): disease-causing germline mutation(s), PMID:11600572 | disease-causing somatic mutation(s), PMID:25490274
- CTNNB1 (catenin beta 1): disease-causing somatic mutation(s), PMID:24747642
- PRKAR1A (protein kinase cAMP-dependent type I regulatory subunit alpha): disease-causing somatic mutation(s), PMID:31147626
- ZNRF3 (zinc and ring finger 3): disease-causing somatic mutation(s), PMID:24747642
